# Thyroid Female 30-39

Organism: Homo sapiens
Source: Enrichr library GTEx Tissues V8 2023
Set type: genes expressed above or below average in a tissue or tissue sample
Resource: https://gtexportal.org/home/

Up-regulated or higher (100):
- SORD (sorbitol dehydrogenase)
- GOLGA8M (golgin A8 family member M)
- PLEKHH1 (pleckstrin homology, MyTH4 and FERM domain containing H1)
- ISM1 (isthmin 1)
- INPP5J (inositol polyphosphate-5-phosphatase J)
- GOLGA8R (golgin A8 family member R)
- HHEX (hematopoietically expressed homeobox)
- OR2A42 (olfactory receptor family 2 subfamily A member 42)
- KATNAL2 (katanin catalytic subunit A1 like 2)
- IFT140 (intraflagellar transport 140)
- TPO (thyroid peroxidase)
- SCX (scleraxis bHLH transcription factor)
- SALL4 (spalt like transcription factor 4)
- PAX8 (paired box 8)
- ATP13A4 (ATPase 13A4)
- COL23A1 (collagen type XXIII alpha 1 chain)
- ZNF114 (zinc finger protein 114)
- SLC5A8 (solute carrier family 5 member 8)
- PDE8B (phosphodiesterase 8B)
- GOLGA8Q (golgin A8 family member Q)
- PKHD1L1 (PKHD1 like 1)
- FSCN2 (fascin actin-bundling protein 2, retinal)
- PLVAP (plasmalemma vesicle associated protein)
- RASSF4 (Ras association domain family member 4)
- EXOC3L2 (exocyst complex component 3 like 2)
- PLEKHG4B (pleckstrin homology and RhoGEF domain containing G4B)
- PLA2G6 (phospholipase A2 group VI)
- SLC5A5 (solute carrier family 5 member 5)
- WDR72 (WD repeat domain 72)
- PPIL2 (peptidylprolyl isomerase like 2)
- OR2A1 (olfactory receptor family 2 subfamily A member 1)
- KCNJ16 (potassium inwardly rectifying channel subfamily J member 16)
- GRK1 (G protein-coupled receptor kinase 1)
- ZNF804B (zinc finger protein 804B)
- SALL1 (spalt like transcription factor 1)
- OR2T8 (olfactory receptor family 2 subfamily T member 8)
- FOXE1 (forkhead box E1)
- SHISA2 (shisa family member 2)
- ZNF737 (zinc finger protein 737)
- CRYGN (crystallin gamma N)
- LRRC75B (leucine rich repeat containing 75B)
- PBX4 (PBX homeobox 4)
- MSANTD2 (Myb/SANT DNA binding domain containing 2)
- SLC17A5 (solute carrier family 17 member 5)
- PRTG (protogenin)
- BMP8A (bone morphogenetic protein 8a)
- PPP1R13B (protein phosphatase 1 regulatory subunit 13B)
- ZNF90 (zinc finger protein 90)
- EPOR (erythropoietin receptor)
- LCN12 (lipocalin 12)
- MGAT4C (MGAT4 family member C)
- ZNF486 (zinc finger protein 486)
- LPCAT2 (lysophosphatidylcholine acyltransferase 2)
- KLHL14 (kelch like family member 14)
- NKX2-1 (NK2 homeobox 1)
- TFF3 (trefoil factor 3)
- TG (thyroglobulin)
- RIOX2 (ribosomal oxygenase 2)
- HIRA (histone cell cycle regulator)
- TPMT (thiopurine S-methyltransferase)
- DIO2 (iodothyronine deiodinase 2)
- SLC12A8 (solute carrier family 12 member 8)
- ZBED2 (zinc finger BED-type containing 2)
- SLC16A11 (solute carrier family 16 member 11)
- SEMA3D (semaphorin 3D)
- SLC4A11 (solute carrier family 4 member 11)
- FAM167A (family with sequence similarity 167 member A)
- S100A5 (S100 calcium binding protein A5)
- TMEM50B (transmembrane protein 50B)
- CYTH2 (cytohesin 2)
- LIPG (lipase G, endothelial type)
- HOOK3 (hook microtubule tethering protein 3)
- SLC25A45 (solute carrier family 25 member 45)
- LRP8 (LDL receptor related protein 8)
- SLC26A7 (solute carrier family 26 member 7)
- NPNT (nephronectin)
- OR2T33 (olfactory receptor family 2 subfamily T member 33)
- DUOX2 (dual oxidase 2)
- SLC26A4 (solute carrier family 26 member 4)
- SCUBE3 (signal peptide, CUB domain and EGF like domain containing 3)
- MROH1 (maestro heat like repeat family member 1)
- SLC25A29 (solute carrier family 25 member 29)
- TLE6 (TLE family member 6, subcortical maternal complex member)
- DGKI (diacylglycerol kinase iota)
- IL15 (interleukin 15)
- SUCNR1 (succinate receptor 1)
- IYD (iodotyrosine deiodinase)
- RCBTB1 (RCC1 and BTB domain containing protein 1)
- MBD6 (methyl-CpG binding domain protein 6)
- DIO1 (iodothyronine deiodinase 1)
- TSHR (thyroid stimulating hormone receptor)
- RGL3 (ral guanine nucleotide dissociation stimulator like 3)
- GFRA2 (GDNF family receptor alpha 2)
- SNX22 (sorting nexin 22)
- OR11L1 (olfactory receptor family 11 subfamily L member 1)
- PRKX (protein kinase cAMP-dependent X-linked catalytic subunit)
- CLN5 (CLN5 lysosomal BMP synthase)
- MTCH1 (mitochondrial carrier 1)
- GAL3ST3 (galactose-3-O-sulfotransferase 3)
- IVD (isovaleryl-CoA dehydrogenase)
